Phenotype: larval mesothoracic segmental nerve
Species: Drosophila melanogaster
Database: FlyBase phenotype annotations (phenotypic class, or the anatomical structure affected)
Description: Larval segmental nerve of the mesothoracic segment. Similar to the A1-A7 nerves, it has two roots, anterior and posterior, both formed from neurons of the same segment as the nerve (Campos-Ortega and Hartenstein, 1997). Proximally it shares a glial sheath with the intersegmental nerve (Campos-Ortega and Hartenstein, 1997). It receives sensory fibers from the ventral monoscolopidial chordotonal organ, Keilin organ and vc1 sensillum (Campos-Ortega and Hartenstein, 1997). It gives off a thick branch to the ventral lateral muscle, while its main branch continues to the lateral transverse musculature, the ventral Kolbchen and the vc2 sensillum (Campos-Ortega and Hartenstein, 1997). It additionally receives sensory fibers from the prothoracic lch3 chordotonal organ (Campos-Ortega and Hartenstein, 1997).
Identifier: FBbt:00002125
Synonyms: mesothoracic posterior fascicle
Parent terms: is a larval segmental nerve; is a mesothoracic nerve; part of larval mesothoracic segment

Genes whose perturbation gives this phenotype (1):
- Ubx (Ultrabithorax): Ubx<abx-2> (adult stage); Ubx<abx-1> (adult stage); Ubx<pbx-1> (adult stage); 1 more
